regulation of fungal-type cell wall biogenesis
Candidozyma auris, Gene Ontology annotations

Any process that modulates the process in which a cell wall is synthesized, aggregates, and bonds together. The fungal-type cell wall contains beta-glucan and may contain chitin.

Identifier: GO:0032995
Parent terms: is a regulation of cellular component biogenesis; is a regulation of cell wall organization or biogenesis
Regulates: regulates fungal-type cell wall biogenesis
Child terms with annotated genes: regulation of fungal-type cell wall (1->3)-alpha-glucan biosynthetic process (2); regulation of fungal-type cell wall beta-glucan biosynthetic process (2)
Aspect: biological process
Evidence codes: IEA electronic annotation

Genes annotated directly (2):
- RHO1 (Rho family GTPase RHO1): acts upstream of or within, IEA
- B9J08_000822: acts upstream of or within, IEA

Further genes annotated to more specific terms (2):
B9J08_000288, B9J08_000510
